Bifidobacterium bifidum JCM 1254: curated Gene Ontology annotations
Source: UniProt-GOA
Evidence codes: EXP inferred from experiment; ISS sequence or structural similarity

beta-galactosidase activity (molecular function, GO:0004565)
- bbgII (Beta-galactosidase BbgII): enables, ISS

lacto-N-biosidase activity (molecular function, GO:0047403)
- lnbB (Lacto-N-biosidase): enables, EXP PMID:23479733; enables, EXP PMID:18469123
